# NDUFC2

Organism: Homo sapiens
Source: miEAA, NPInter mature

microRNAs (2):
- hsa-miR-100-5p
- hsa-miR-769-3p
